# increased mesenteric fat pad weight

Organism: Mus musculus
Source: Mouse Genome Informatics, Mammalian Phenotype annotations of single-gene genotypes

greater than average weight of the encapsulated adipose tissue associated with the mesentery

Genes whose perturbation gives this phenotype (9):
- Csf2 (colony stimulating factor 2 (granulocyte-macrophage)): Csf2<tm1Mlg>/Csf2<tm1Mlg> PMID:16276414
- Gdf15 (growth differentiation factor 15): Gdf15<tm1Breit>/Gdf15<tm1Breit> PMID:23468844
- Gpr61 (G protein-coupled receptor 61): Gpr61<tm1Dgen>/Gpr61<tm1Dgen> PMID:21971119
- Iah1 (isoamyl acetate-hydrolyzing esterase 1 homolog): Iah1<tm1b(EUCOMM)Hmgu>/Iah1<tm1b(EUCOMM)Hmgu> PMID:32407372
- Il1r1 (interleukin 1 receptor, type I): Il1r1<tm1Imx>/Il1r1<tm1Imx> PMID:16644674
- Lepr (leptin receptor): Lepr<m5Btlr>/Lepr<m5Btlr> PMID:19582570
- Npffr2 (neuropeptide FF receptor 2): Npffr2<tm1.1Hhzg>/Npffr2<tm1.1Hhzg> PMID:30413707
- Retnlb (resistin like beta): Retnlb<tm1Lex>/Retnlb<tm1Lex> PMID:27397737
- Slc30a5 (solute carrier family 30 (zinc transporter), member 5): Slc30a5<tm1Ynak>/Slc30a5<tm1Ynak> PMID:12095919

Identifier: MP:0009298
Synonyms: increased mesenteric fat depot weight
Parent terms: is a abnormal mesenteric fat pad morphology
